Carcinoma, Ductal, Breast
Homo sapiens, Harmonizome dataset CTD Gene-Disease Associations

Link: http://ctdbase.org/detail.go?type=disease&acc=MESH:D018270
Set type: disease
Association: gene-disease associations by manual literature curation
Measurement: association by literature curation

Genes (183):
SOD2, CDH1, CLDN4, BAG1, PTGS2, SMAD4, SERPINB5, ATF4, PTGER1, ERBB2, NOS3, F3, LCN2, ABCC1, IGFBP4, DCN, IGFBP3, ABCC2, TAGLN, FASLG, OAT, RAMP1, TP53, ABCG2, CAT,
BAX, THBS1, EGFR, CDKN1A, MGMT, C3, RELA, CSF1, VCAM1, IL6, TNC, CCN2, TOP2A, CEBPB, CTSL, HSPB1, POR, IGFBP5, BGN, TIMP3, BCL2, ITGB1, EPHX1, FN1, MAPK14,
TERT, CFLAR, CYP3A4, IL1B, MGST1, CCL2, C1QA, S100P, GEM, GSTP1, CTNNB1, SGK1, SLPI, ABCB1, CASP3, MAPK10, NFE2L2, ID2, GADD45A, CDKN1B, MMP3, RPS6KB1, LBP, CASP8, TYMP,
CCNB1, COL1A1, F2, RB1, GSTM1, NME1, HSPD1, PLA2G2A, PCNA, SERPINE1, ERBB3, BUB3, CD68, HIF1A, HSPA2, EGR1, FAS, COL4A1, MAP2K1, CCND1, PTEN, BAD, STAT1, VLDLR, SLC22A5,
GSN, BECN1, FOXO1, NDUFS8, MDM2, IFNG, NRP1, HSPE1, CXCL10, CCNE1, FKBP5, MAPK9, EGF, CCNA2, PRL, SLC3A2, SPARC, CDK2, SULF1, MAPK3, ATF3, MYC, BCL2L1, LTBP1, SOD1,
MAPK1, LDHA, FCGR2A, STMN1, RAD51, COL6A2, E2F3, NR1I2, APAF1, BBC3, ID3, ICAM1, DLAT, MAP2K2, BCL2L11, HPRT1, MDH2, RBPMS, IRS1, DNMT1, CXCL1, CCND3, TNF, GFRA1, BRCA1,
RRM2B, BIRC5, SLC27A1, MMP9, HSP90B1, HMOX1, ANKRD1, IGFBP7, CRYAB, ACKR3, CXCR4, NR3C1, E2F1, NOS2, SRM, TGFB1, SP1, CHEK1, HSPA5, TF, CD44, POSTN, PSAP, TFPI2, GAMT,
DUSP10, CTSD, CYP1A1, MFGE8, CYCS, RUNX1, TNFRSF10B, CXCL12
